# high-affinity sulfate:proton symporter activity

Organism: Escherichia coli K-12
Source: Gene Ontology annotations
Aspect: molecular function
Evidence codes: IBA biological aspect of ancestor; IDA direct assay

Enables the transfer of a solute or solutes from one side of a membrane to the other according to the reaction: sulfate(out) + H+(out) = sulfate(in) + H+(in). In high-affinity transport the transporter is able to bind the solute even if it is only present at very low concentrations.

Genes annotated directly (1):
- cysZ (sulfate:H(+) symporter): enables, IDA PMID:24657232; IBA

Identifier: GO:0009675
Synonyms: high affinity sulfate:hydrogen symporter activity; high affinity sulfate:proton symporter activity; high affinity sulphate:hydrogen symporter activity
Parent terms: is a sulfate:proton symporter activity
